Organism: Sus scrofa
Source: Gene Ontology annotations
Aspect: cellular component
Evidence codes: IEA electronic annotation; ISS sequence or structural similarity

Genes annotated directly (3):
- VCL (vinculin): located in, ISS
- PLS1 (plastin 1): located in, IEA
- KRT19 (keratin 19): located in, IEA

GO term: terminal web
An actin-rich cytoskeletal network located beneath the microvilli of the apical plasma membrane of polarized epithelial cells. In addition to actin filaments, the terminal web may contain actin-binding proteins, myosin motor proteins, and intermediate filaments. The terminal web can function as a contractile structure that influences the spatial distribution of microvilli as well as the development and morphogenesis of tissues containing polarized epithelial cells.
Identifier: GO:1990357
Parent terms: is a cortical actin cytoskeleton
